# positive regulation of interleukin-4-mediated signaling pathway

Organism: Canis lupus familiaris
Source: Gene Ontology annotations
Aspect: biological process
Evidence codes: IEA electronic annotation

Any process that activates or increases the frequency, rate or extent of interleukin-4-mediated signaling pathway.

Genes annotated directly (1):
- PARP14 (poly(ADP-ribose) polymerase family member 14): involved in, IEA

Identifier: GO:1902216
Synonyms: positive regulation of IL-4-mediated signaling pathway; positive regulation of interleukin-4-mediated signalling pathway; up regulation of IL-4-mediated signaling pathway; up regulation of interleukin-4-mediated signaling pathway; up regulation of interleukin-4-mediated signalling pathway; up-regulation of IL-4-mediated signaling pathway
Parent terms: is a positive regulation of cytokine-mediated signaling pathway; is a regulation of interleukin-4-mediated signaling pathway
Regulates: positively regulates interleukin-4-mediated signaling pathway
